Curated Gene Ontology annotations of one organism
Evidence codes: ISS sequence or structural similarity

mitochondrial inner membrane (cellular component, GO:0005743)
- MT-CO2 (Cytochrome c oxidase subunit 2): located in, ISS

respiratory chain complex IV (cellular component, GO:0045277)
- MT-CO2: part of, ISS

cytochrome-c oxidase activity (molecular function, GO:0004129)
- MT-CO2: enables, ISS; contributes to, ISS

Organism: Hybomys univittatus
